Organism: Macaca mulatta
Source: Gene Ontology annotations
Aspect: biological process
Evidence codes: IBA biological aspect of ancestor; IEA electronic annotation

Genes annotated directly (1):
- TICAM1 (TIR domain containing adaptor molecule 1): involved in, IEA; IBA

Genes annotated directly: involved in, IEA (6):
- CD274 (CD274 molecule)
- CD300LF (CD300 molecule like family member f)
- IRF3 (interferon regulatory factor 3)
- TICAM2 (TIR domain containing adaptor molecule 2)
- TLR4 (toll like receptor 4)
- TLR6 (toll like receptor 6)

GO term: TRIF-dependent toll-like receptor signaling pathway
The series of molecular signals initiated by a ligand binding to a toll-like receptor where the TRIF adaptor mediates transduction of the signal. Toll-like receptors directly bind pattern motifs from a variety of microbial sources to initiate an innate immune response.
Identifier: GO:0035666
Synonyms: Toll/IL-1 receptor (TIR) domain-containing adaptor-dependent TLR signaling pathway; TRIF-dependent TLR signaling pathway; TRIF-dependent toll-like receptor signalling pathway
Parent terms: is a MyD88-independent toll-like receptor signaling pathway
